PRDM5 (PR/SET domain 5)
Homo sapiens, ChEA3, Enrichr query co-occurrence library

Content: the 300 genes that most often appear with the factor in gene lists submitted for enrichment analysis

Co-occurring genes (297):
DDR2, PXDN, DLEC1, PTP4A3, NCOA3, LRIG1, SERPINB8, BHLHE40, AURKB, LPAR1, HOOK2, PCDHB16, LTBP1, CADPS2, PLOD2, EGR1, CCN2, TCF7L2, FN1, RBMS3, BICC1, FGFR1, TEAD1, CXCL10, NFIB,
BCAT1, PHLDB2, FGFR2, VCAN, TINAGL1, CALD1, GJA1, PTPRD, TRPS1, FBN1, PRKCSH, GLI3, PDPK1, FSTL1, PLAGL1, RUNX1T1, SEMA3A, CACNA2D1, SLIT2, NRP1, PRNP, TGFB2, SFRP1, ETV1, HHAT,
CCN1, HOOK1, FAT4, GPC6, ZEB2, DUSP6, AKAP12, DST, CHEK2, CAV1, NCAM1, THBS1, ANGPT1, ROBO1, ADAMTS1, MME, KLF4, PIGU, EFEMP1, CYP1B1, TGFBR3, ZBTB20, PLXDC2, TNC, IQGAP2,
NFIA, PLPPR3, MECOM, EMP1, CDH2, ARHGAP42, PDGFC, CCND1, HDAC9, PBX1, PTPN14, PRKD1, TNS1, SEMA5A, DPYSL3, TFPI, PKN1, GULP1, CCND2, ETS1, MYO10, NAV2, GRB10, MATN2, COL5A2,
LHFPL6, VSIG2, BNC2, PRKG1, ANTXR1, CRIM1, PROS1, SLC4A4, TIMP3, BCL6, SERPINE2, PTPRG, SULF2, CACNA1A, DPYSL2, LIFR, PLA2G4A, CELSR1, PTPRM, DCN, SLIT1, ACTA2, AHNAK, ZFHX4, ABCA1,
ZBTB16, PREX2, PCDH7, ALCAM, LPP, CDK14, COL4A2, MYOF, COL5A1, SPRY1, PCDH18, CXCL12, CDH11, RORA, SORBS1, SULF1, PLPP3, ATF3, PCDHGA5, POLR1G, EYA4, NID1, VIM, SLC7A11, ANK2,
KCNMA1, GLIS3, NELL2, CHD6, COL1A2, FAT1, JUN, ID3, TNS3, EFNA5, LAMA2, RHOJ, NIBAN1, AXL, SYNE1, SGK1, SLC8A1, FOXP1, ANXA1, IL1R1, MEIS2, NECTIN3, KANK1, ITGA8, PARD3,
MRTFA, DTNA, LPL, COL12A1, PTPRK, FERMT2, PSAT1, SERPINF1, MITF, PDGFRA, ZFP36L1, ZFPM2, IGFBP5, NBEA, KIT, MDFIC, CD109, PALLD, MMP2, ADAMTS9, CELF2, GASK1B, SASH1, UTRN, LGALS12,
SPARC, MYLK, COL6A3, PLCB4, SORBS2, IGFBP3, MYC, SVIL, CREB5, INPP4B, DMD, EBF1, EDIL3, NEDD4L, COL3A1, DCLK1, ASPH, NR2F2, ANK3, ABLIM1, PPARGC1A, CXXC1, P3H2, FBN2, CADM1,
PHACTR2, MSRB3, CDK6, SEMA3C, WNT5A, SERPINE1, ANTXR2, PSD3, COL1A1, DAB2, SEMA3D, PPARG, FOS, THRB, CDKN1A, KIAA1217, SEMA6D, FRMD4B, TENM4, TMEM47, PITRM1, PTGS2, DPYD, CDH13, FLRT2,
PARD3B, BMPR1B, FST, EDNRB, FANCA, SMOX, GLI2, FZD9, COL4A1, NRG1, EGFR, SFRP2, IRS1, CFH, FRMD4A, JAG1, CACHD1, STARD13, BASP1, CHD7, MLF2, TGFBR2, MEIS1, DUSP12, VEGFA,
PCSK5, PLCE1, ENAH, DDAH1, SYTL2, KDR, COLEC11, S1PR1, AUTS2, RAI14, FKBP5, CAMK2D, ADGRL2, ANK1, ROBO2, LAMB1, HECA, SOX5, DOCK4, KALRN, EPHA7, MAGI2
